GO0010942 positive regulation of cell death
Homo sapiens, miEAA, miRWalk GO mature

microRNAs (37):
- hsa-miR-181a-5p
- hsa-miR-190a-5p
- hsa-let-7e-5p
- hsa-miR-192-5p
- hsa-miR-205-5p
- hsa-miR-16-5p
- hsa-miR-124-3p
- hsa-miR-103a-3p
- hsa-miR-744-5p
- hsa-miR-34b-3p
- hsa-miR-92a-3p
- hsa-miR-222-3p
- hsa-miR-221-3p
- hsa-miR-202-3p
- hsa-miR-218-5p
- hsa-miR-34c-5p
- hsa-miR-26b-5p
- hsa-miR-26a-5p
- hsa-miR-29a-3p
- hsa-miR-24-3p
- hsa-miR-98-5p
- hsa-miR-19a-3p
- hsa-miR-215-5p
- hsa-miR-296-5p
- hsa-miR-148a-3p
- hsa-miR-375-3p
- hsa-miR-145-5p
- hsa-miR-29b-3p
- hsa-miR-101-3p
- hsa-miR-155-5p
- hsa-miR-196a-5p
- hsa-miR-335-5p
- hsa-miR-34a-5p
- hsa-miR-19b-3p
- hsa-miR-18a-5p
- hsa-miR-1260b
- hsa-miR-29c-3p
